GO term: priRNA 3'-end processing
Species: Canis lupus familiaris
Database: Gene Ontology annotations
Description: The process of forming the mature 3' end of a priRNA molecule.
Identifier: GO:1990431
Synonyms: primal small RNA 3'-end processing; priRNA 3' end processing
Parent terms: is a regulatory ncRNA 3'-end processing
Aspect: biological process
Evidence codes: IBA biological aspect of ancestor; IEA electronic annotation

Genes annotated directly (2):
- PARN (poly(A)-specific ribonuclease): involved in, IEA
- PNLDC1 (PARN like ribonuclease domain containing exonuclease 1): involved in, IBA; IEA
